Organism: Pseudomonas aeruginosa PAO1
Source: Gene Ontology annotations
Aspect: molecular function
Evidence codes: IBA biological aspect of ancestor; IEA electronic annotation

Genes annotated directly (2):
- PA0688: enables, IEA
- phoA: enables, IEA; IBA

GO term: alkaline phosphatase activity
Catalysis of the reaction: a phosphate monoester + H2O = an alcohol + phosphate, with an alkaline pH optimum.
Identifier: GO:0004035
Parent terms: is a phosphatase activity
